periodic paralysis with later-onset distal motor neuropathy
Homo sapiens, GenCC gene-disease validity submissions

Identifier: MONDO:0018343

Genes (2):
- MT-ATP6 (mitochondrially encoded ATP synthase 6): supportive (mitochondrial, Orphanet) PMID:24153443
- MT-ATP8 (mitochondrially encoded ATP synthase 8): supportive (mitochondrial, Orphanet) PMID:24153443
